Organism: Mus musculus
Source: Gene Ontology annotations
Aspect: biological process
Evidence codes: IBA biological aspect of ancestor; IDA direct assay; IEA electronic annotation; IGI genetic interaction; IMP mutant phenotype; ISO sequence orthology; ISS sequence or structural similarity; TAS traceable author statement

Genes annotated directly (28):
- Adcy2 (adenylate cyclase 2): acts upstream of or within, TAS PMID:9870949 | involved in, ISO
- Adcy4 (adenylate cyclase 4): acts upstream of or within, IDA PMID:9870949
- Adcyap1 (adenylate cyclase activating polypeptide 1): involved in, ISS; ISO
- Adgrg6 (adhesion G protein-coupled receptor G6): involved in, ISS; IEA
- Avpr1b (arginine vasopressin receptor 1B): involved in, ISO
- Cacna1d (calcium channel, voltage-dependent, L type, alpha 1D subunit): acts upstream of or within, IMP PMID:16706838
- Cnr1 (cannabinoid receptor 1): involved in, ISS; IEA; ISO
- Crhr1 (corticotropin releasing hormone receptor 1): involved in, ISO
- Fshr (follicle stimulating hormone receptor): acts upstream of or within, IDA PMID:10330114 | involved in, IEA
- Gcg (glucagon): involved in, IBA; ISO
- Gcgr (glucagon receptor): involved in, IDA PMID:12552113; ISO; IEA
- Ghrh (growth hormone releasing hormone): involved in, ISO
- Glp2r (glucagon-like peptide 2 receptor): involved in, IBA; ISO; IEA
- Gna13 (guanine nucleotide binding protein, alpha 13): involved in, IMP PMID:23229509
- Gnai1 (G protein subunit alpha i1): involved in, IEA; ISS; IBA; ISO
- Gnaz (guanine nucleotide binding protein, alpha z subunit): involved in, IEA; IBA; ISO
- Gpr171 (G protein-coupled receptor 171): involved in, IMP PMID:24043826
- Gpr88 (G-protein coupled receptor 88): involved in, ISS; IEA; ISO
- Oxgr1 (oxoglutarate (alpha-ketoglutarate) receptor 1): acts upstream of or within, ISO PMID:15001573
- P2ry12 (purinergic receptor P2Y, G-protein coupled 12): acts upstream of or within, IMP PMID:11413167
- Prkacb (protein kinase, cAMP dependent, catalytic, beta): involved in, TAS PMID:9368018
- Ptger3 (prostaglandin E receptor 3 (subtype EP3)): acts upstream of or within, IDA PMID:8223569; IDA PMID:8381413
- Ptger4 (prostaglandin E receptor 4 (subtype EP4)): involved in, ISS; ISO
- Rapgef2 (Rap guanine nucleotide exchange factor (GEF) 2): involved in, IDA PMID:23800469; IEA; ISO
- Rapgef4 (Rap guanine nucleotide exchange factor (GEF) 4): acts upstream of or within, IDA PMID:11056535
- Rims2 (regulating synaptic membrane exocytosis 2): acts upstream of or within, IDA PMID:11598134
- Rln1 (relaxin 1): acts upstream of or within, ISO
- Rxfp1 (relaxin/insulin-like family peptide receptor 1): acts upstream of or within, IDA PMID:11809971; IGI with UniProtKB:P01347 (occurs in myofibroblast cell) PMID:19073841 | involved in, IEA

Genes annotated directly: involved in, ISO; IEA (5):
Drd2, Pth1r, Mc3r, Lhcgr, Calcr

Genes annotated directly: involved in, IBA (13):
Htr6 Sctr Vipr1 Gipr Gna11 Drd4 Pth2r Gna14 Vipr2 Gna15 Adcyap1r1 Crhr2 Gna12

Genes annotated directly: involved in, IEA (5):
- Rxfp2 (relaxin/insulin-like family peptide receptor 2)
- Gnai2 (G protein subunit alpha i2)
- Drd3 (dopamine receptor D3)
- Tshr (thyroid stimulating hormone receptor)
- Gnao1 (guanine nucleotide binding protein, alpha O)

Genes annotated directly: involved in, IEA; IBA (4):
Gnai3 Gnat1 Gnat2 Gnat3

Further genes annotated to more specific terms (240):
Gpr37l1, Adora3, Avpr2, Pde2a, Oprl1, Htr1b, Mrgprb4, Gpr26, Tmem116, Cxcl12, Mrgpra7, Htr1a, S1pr3, Rap1a, Mrgpra3, Chrm3, Gpr157, Htr7, Apln, Adgrg3, Mrgpra1, Lpar3, Npr3, Adgrl3, Mrgpra5,
Adissp, Gm527, Mrgpra6, Galr1, Adra1d, Mrgprx2, Mrgpra9, Opn3, Adgrf5, Gnal, Grm3, Ramp3, Gpr65, Tacr2, Adcy7, Adrb3, Adgrf1, Adra2a, Oxtr, Gpr6, Hrh3, C5ar1, S1pr2, Grm1, Oprm1,
Grm6, Ffar3, Grm8, Agt, Opn4, Cxcl10, Avp, Oprd1, Npy2r, Htr5b, Mc1r, Prkar1b, Adcy6, Npy, Grm2, Adra2c, Mrgpra2b, Taar1, Ptgir, Ptgfr, App, Plcb3, Fbn1, Gpr4, Taar9,
Adora2b, Psap, Adora2a, Gpr15lg, Gpr68, Tac1, Smo, Cxcr4, Adgrf4, Taar7d, C3ar1, Taar6, Tbxa2r, Prkx, Fpr2, Mc4r, Prkar1a, Flna, Chrm5, Prkar2b, Gnas, Adra1b, Vip, Chrm1, Chlsn,
Adm2, Htr5a, Grm5, Lpar2, Gpbar1, Hrh4, Oprk1, Cnr2, Adcy3, Gabbr1, Aplnr, Gpr61, Adrb2, Sstr2, Gpr146, Gnaq, Mrgpra2a, Gpr18, Ramp1, Gpr176, Gpr3, Sstr5, Gpr161, Calca, Hcar1,
Chrm2, Pthlh, Ramp2, Mrgprx1, Adcy5, Or6a2, Mrgprb8, Gpr101, Casr, Adra1a, Ptger1, Mrgprg, Adgrg4, Adgrg2, Gper1, Iapp, Drd1, Trh, Chrm4, Grm7, Palm, Psapl1, Tacr3, Grm4, Gprc6a,
Mchr1, Tac2, Gip, Sct, Nmur2, Calcb, Htr1d, Fpr3, Akap12, Tcp11, S1pr4, Lpar1, Adm, Adcy9, Mrgprb1, S1pr1, Gal, Adra2b, Cxcl9, Gpr119, Mtnr1a, Adora1, Gpr174, Adgrf3, Gpr15,
P2ry1, Mrgpre, Ric8a, Gpr62, Edn1, Npb, Prkaca, Gpr12, Gpha2, Galr2, Ghrhr, Htr4, S1pr5, Taar5, Adgrg5, Adrb1, Insl3, Pth, Ednra, Gabbr2, Gphb5, Prkar2a, Adcy1, Npy1r, Nmur1,
Cort, Calcrl, Adgrf2, Adcy8, Drd5, Nherf1, Dgkq, Pln, Rit2, Ucn2, Grik3, Mc2r, Tacr1, Mrgpra8, Mrgpra4, Or51e2, Or4m1, Mc5r, Mrgprb2, Ptger2, Cxcr3, Gpr37, Pf4, Apela, Rap1b,
Glp1r, Ffar4, Adgrd1, Ptgdr2, Htr1f, Marco, Pomc, Or1a1, Mas1, Akap5, Mrgprd, Ucn3, Gpr35, Or1a1b, Abca1

GO term: adenylate cyclase-modulating G protein-coupled receptor signaling pathway
A G protein-coupled receptor signaling pathway in which the signal is transmitted via the activation or inhibition of adenylyl cyclase activity and a subsequent change in the intracellular concentration of cyclic AMP (cAMP).
Identifier: GO:0007188
Synonyms: adenylate cyclase-modulating GPCR signaling pathway; G protein signaling, coupled to cAMP nucleotide second messenger; G protein signaling, coupled to cyclic AMP nucleotide second messenger; G protein signalling, coupled to cAMP nucleotide second messenger; G protein signalling, coupled to cyclic AMP nucleotide second messenger; G-protein signaling, coupled to cAMP nucleotide second messenger
Parent terms: is a G protein-coupled receptor signaling pathway
Child terms with annotated genes: adenylate cyclase-activating G protein-coupled receptor signaling pathway (191); adenylate cyclase-inhibiting G protein-coupled receptor signaling pathway (111)
